Relations of Homo sapiens H1-2 in MSigDB transcription factor motif sets, through Pathway Commons

H1-2 has its expression controlled by CEBPA; CEBPB; CRX; FOXA1; IRF8; MEF2A; NRF1; STAT1; STAT2; VSX1; ZEB1.